# Abnormal Chromosome Number MP:0004023

Organism: Mus musculus
Source: Enrichr library MGI Mammalian Phenotype Level 4 2024
Set type: genes associated with a phenotype
Resource: http://www.informatics.jax.org/

Genes (12):
- Brca1 (breast cancer 1, early onset)
- Bub1b (BUB1B, mitotic checkpoint serine/threonine kinase)
- Cdkn1a (cyclin dependent kinase inhibitor 1A)
- Gadd45a (growth arrest and DNA-damage-inducible 45 alpha)
- Hdac8 (histone deacetylase 8)
- Hells (helicase, lymphoid specific)
- Mad1l1 (MAD1 mitotic arrest deficient 1-like 1)
- Mad2l1 (MAD2 mitotic arrest deficient-like 1)
- Nipbl (NIPBL cohesin loading factor)
- Spi1 (Spi-1 proto-oncogene)
- Trp53 (transformation related protein 53)
- Trp73 (transformation related protein 73)
